Organism: Caenorhabditis elegans
Source: Alliance of Genome Resources disease annotations
Evidence codes: IEA electronic annotation

Associated genes (37):
- aldo-1 (Fructose-bisphosphate aldolase 1): implicated via orthology, IEA based on Aldo (Dme)
- pph-4.1 (Serine/threonine-protein phosphatase 4 catalytic subunit 1): implicated via orthology, IEA based on Pp4-19C (Dme)
- agns-1 (BTB domain-containing protein): implicated via orthology, IEA based on CG10465 (Dme)
- K02F6.8 (BTB domain-containing protein): implicated via orthology, IEA based on CG10465 (Dme)
- ZC239.16 (BTB domain-containing protein): implicated via orthology, IEA based on CG10465 (Dme)
- ZC239.17 (Potassium channel tetramerization-type BTB domain-containing protein): implicated via orthology, IEA based on CG10465 (Dme)
- kin-18 (Serine/threonine-protein kinase SULU): implicated via orthology, IEA based on Tao (Dme)
- C40A11.2 (BTB domain-containing protein): implicated via orthology, IEA based on CG10465 (Dme)
- ZC239.14 (BTB domain-containing protein): implicated via orthology, IEA based on CG10465 (Dme)
- ZC239.4 (BTB domain-containing protein): implicated via orthology, IEA based on CG10465 (Dme)
- K02F6.5 (BTB domain-containing protein): implicated via orthology, IEA based on CG10465 (Dme)
- C40A11.3 (BTB domain-containing protein): implicated via orthology, IEA based on CG10465 (Dme)
- atx-2 (Ataxin-2 homolog;Sm domain-containing protein): implicated via orthology, IEA based on Atx2 (Dme)
- aldo-2 (Fructose-bisphosphate aldolase 2): implicated via orthology, IEA based on Aldo (Dme)
- mpk-1 (Mitogen-activated protein kinase mpk-1): implicated via orthology, IEA based on rl (Dme)
- B0281.6 (BTB domain-containing protein): implicated via orthology, IEA based on CG10465 (Dme)
- F22E5.8 (BTB domain-containing protein): implicated via orthology, IEA based on CG10465 (Dme)
- F37A8.5 (Protein yippee-like F37A8.5): implicated via orthology, IEA based on Ypel (Dme)
- C40A11.7 (BTB domain-containing protein): implicated via orthology, IEA based on CG10465 (Dme)
- cor-1 (Coronin-like protein cor-1): implicated via orthology, IEA based on coro (Dme)
- rbf-1 (Rabphilin-1): implicated via orthology, IEA based on Rph (Dme)
- T08G3.13 (BTB domain-containing protein): implicated via orthology, IEA based on CG10465 (Dme)
- pph-4.2 (Serine/threonine-protein phosphatase 4 catalytic subunit 2): implicated via orthology, IEA based on Pp4-19C (Dme)
- C40A11.4 (BTB domain-containing protein): implicated via orthology, IEA based on CG10465 (Dme)
- F22E5.6 (BTB domain-containing protein): implicated via orthology, IEA based on CG10465 (Dme)
- ZC239.15 (BTB domain-containing protein): implicated via orthology, IEA based on CG10465 (Dme)
- K09A9.6 (Aspartyl/asparaginy/proline hydroxylase domain-containing protein): implicated via orthology, IEA based on Asph (Dme)
- tufm-1 (Elongation factor Tu, mitochondrial): implicated via orthology, IEA based on mEFTu1 (Dme)
- sdz-35 (BTB domain-containing protein): implicated via orthology, IEA based on CG10465 (Dme)
- ZC239.5 (BTB domain-containing protein): implicated via orthology, IEA based on CG10465 (Dme)
- klp-11 (Kinesin-like protein): implicated via orthology, IEA based on Klp68D (Dme)
- B0281.5 (BTB domain-containing protein): implicated via orthology, IEA based on CG10465 (Dme)
- F22E5.12 (BTB domain-containing protein): implicated via orthology, IEA based on CG10465 (Dme)
- ZC239.3 (BTB domain-containing protein): implicated via orthology, IEA based on CG10465 (Dme)
- C40A11.6 (BTB domain-containing protein): implicated via orthology, IEA based on CG10465 (Dme)
- T05E12.3 (BTB domain-containing protein): implicated via orthology, IEA based on CG10465 (Dme)
- pisy-1 (CDP-diacylglycerol--inositol 3-phosphatidyltransferase): implicated via orthology, IEA based on Pis (Dme)

Disease: chromosome 16p11.2 deletion syndrome, 593-kb
A chromosomal deletion syndrome characterized by language delay and mild intellectual disability that has material basis in partial deletion of a contiguous 593-kb region of chromosome 16p11.2 (chr16:29.5-30.1 Mb).
Identifier: DOID:0070515
Synonyms: 16p11.2 deletion syndrome; Proximal 16p11.2 microdeletion syndrome
Parent terms: is a chromosomal deletion syndrome; is a intellectual disability; is a autistic disorder
